negative regulation of interleukin-10 production
Canis lupus familiaris, Gene Ontology annotations

Any process that stops, prevents, or reduces the frequency, rate, or extent of interleukin-10 production.

Identifier: GO:0032693
Synonyms: down regulation of interleukin-10 production; down-regulation of interleukin-10 production; downregulation of interleukin-10 production; negative regulation of IL-10 production
Parent terms: is a negative regulation of cytokine production; is a regulation of interleukin-10 production
Regulates: negatively regulates interleukin-10 production
Aspect: biological process
Evidence codes: IEA electronic annotation

Genes annotated directly: involved in, IEA (7):
- VSIR (V-set immunoregulatory receptor)
- FOXP3 (forkhead box P3)
- IL23R (interleukin 23 receptor)
- THBS1 (thrombospondin 1)
- IL23A (interleukin 23 subunit alpha)
- IL12B (interleukin 12B)
- TRIB2 (tribbles pseudokinase 2)
